Organism: Drosophila melanogaster
Source: Alliance of Genome Resources disease annotations
Evidence codes: IEA electronic annotation

Associated genes (1):
- CG6938 (uncharacterized protein): implicated via orthology, IEA based on ANO6 (Hsa)

Disease: Scott syndrome
A blood coagulation disease characterized by autosomal recessive inheritance of hemorrhagic episodes due to impaired platelet coagulant activity that has material basis in homozygous mutation in the TMEM16F gene on chromosome 12q12.
Identifier: DOID:0111052
Synonyms: ANO6-RELATED CONDITION; BDPLT7; bleeding abnormality due to deficiency of platelet biding of factor X; familial prothrombin consumption inhibitor; familial prothrombin conversion defect; platelet-type bleeding disorder 7
Parent terms: is a syndrome; is a Inherited Blood Coagulation Disease
